# Hoxa1 (homeobox A1)

Organism: Mus musculus
Source: DoRothEA, low-confidence levels D and E
Confidence scale: A (highest, curated) to E (lowest, predicted from motifs or co-expression)

Confidence D, positive mode of regulation (12):
- Bcl2 (B cell leukemia/lymphoma 2)
- Ccnd1 (cyclin D1)
- Epas1 (endothelial PAS domain protein 1)
- Ier3 (immediate early response 3)
- Irf3 (interferon regulatory factor 3)
- Lyl1 (lymphoblastomic leukemia 1)
- Myc (Myc proto-oncogene, bHLH transcription factor)
- Ncam1 (neural cell adhesion molecule 1)
- Pcna (proliferating cell nuclear antigen)
- Prph (peripherin)
- Ren1 (renin 1 structural)
- Tst (thiosulfate sulfurtransferase, mitochondrial)
